pyrimidine deoxyribonucleotide binding
Rattus norvegicus, Gene Ontology annotations

Binding to a pyrimidine deoxyribonucleotide, any compound consisting of a pyrimidine deoxyribonucleoside that is esterified with (ortho)phosphate or an oligophosphate at any hydroxyl group on the deoxyribose moiety.

Identifier: GO:0032556
Parent terms: is a pyrimidine nucleotide binding; is a carbohydrate derivative binding
Aspect: molecular function
Evidence codes: IDA direct assay; ISO sequence orthology

Genes annotated directly (2):
- Dut (deoxyuridine triphosphatase): enables, IDA PMID:3032103
- Dctpp1 (dCTP pyrophosphatase 1): enables, ISO
